Organism: Homo sapiens
Source: Probes & Drugs

Targets (11):
- PDE4B (phosphodiesterase 4B): inhibitor; biochemical pActivity 7.1
- PDE3B (phosphodiesterase 3B): cellular pActivity 5.19
- CHRM1 (cholinergic receptor muscarinic 1): cellular pActivity 4.86
- KPC-2: biochemical pActivity 6.17
- PDE4C (phosphodiesterase 4C): inhibitor; biochemical pActivity 6.31; cellular pActivity 6.64; drug target
- ADRA1A (adrenoceptor alpha 1A): cellular pActivity 5.37
- PDE4D (phosphodiesterase 4D): inhibitor; biochemical pActivity 6.31
- PDE7A (phosphodiesterase 7A): inhibitor; biochemical pActivity 6.14; cellular pActivity 6.14
- PDE4A (phosphodiesterase 4A): inhibitor; biochemical pActivity 6.31; cellular pActivity 6.64; drug target
- PDE3A (phosphodiesterase 3A): biochemical pActivity 4.83
- PDE1A (phosphodiesterase 1A): inhibitor; biochemical pActivity 5.21; cellular pActivity 5.21

Compound: CRISABOROLE
